Organism: Caenorhabditis elegans
Source: WormEnrichr library Coexpression Predicted GO Cellular Component 2018
Set type: genes predicted for the term from their co-expression with genes already linked to it

Genes (63):
R05D3.8, supr-1, pik-1, sel-5, F52C6.3, C33A11.2, mtm-1, atx-3, atg-3, ddb-1, ssup-72, R05D3.12, dcaf-1, aak-1, smg-3, him-1, trr-1, sir-2.4, ztf-8, msh-5, syx-17, smc-4, sin-3, apr-1, spr-5,
eri-1, rrf-3, zyg-11, fcd-2, nfi-1, atl-1, ubr-4, cku-70, scc-3, ythc-2, zyg-9, acl-11, mtcu-1, rde-1, C25G4.2, let-363, clk-2, phka-1, smc-6, F54B3.1, rtel-1, nfx-1, rcq-5, gon-4, mes-3,
met-2, mre-11, apc-1, cep-1, nmy-2, C16A3.2, rrf-2, vps-16, atg-13, apc-17, mog-7, tra-2, gro-1

Gene set: late endosome (GO:0005770)
